# Purine metabolism

Organism: Saccharomyces cerevisiae
Source: YeastEnrichr library KEGG 2019
Set type: genes taking part in a curated pathway

Genes (57):
- AAH1 (adenine deaminase)
- ADE1 (phosphoribosylaminoimidazolesuccinocarboxamide synthase)
- ADE12 (adenylosuccinate synthase)
- ADE13 (adenylosuccinase ADE13)
- ADE16 (bifunctional phosphoribosylaminoimidazolecarboxamide formyltransferase/IMP cyclohydrolase ADE16)
- ADE17 (bifunctional phosphoribosylaminoimidazolecarboxamide formyltransferase/IMP cyclohydrolase ADE17)
- ADE2 (phosphoribosylaminoimidazole carboxylase ADE2)
- ADE4 (amidophosphoribosyltransferase)
- ADE5
- ADE6 (phosphoribosylformylglycinamidine synthase)
- ADE8 (phosphoribosylglycinamide formyltransferase)
- ADK1 (adenylate kinase ADK1)
- ADK2 (adenylate kinase ADK2)
- ADO1 (adenosine kinase)
- AMD1 (AMP deaminase)
- APA1 (bifunctional AP-4-A phosphorylase/ADP sulfurylase)
- APA2 (bifunctional AP-4-A phosphorylase/ADP sulfurylase)
- APT1 (adenine phosphoribosyltransferase APT1)
- APT2 (adenine phosphoribosyltransferase APT2)
- CDC19 (pyruvate kinase CDC19)
- CYR1 (adenylate cyclase)
- DAL1 (allantoinase)
- DAL2 (allantoicase)
- DAL3 (ureidoglycolate hydrolase)
- FAP7 (nucleoside-triphosphatase)
- GUA1 (GMP synthase (glutamine-hydrolyzing))
- GUD1 (guanine deaminase)
- GUK1 (guanylate kinase)
- HAM1 (nucleoside triphosphate pyrophosphohydrolase HAM1)
- HNT2 (bis(5'-adenosyl)-triphosphatase)
- HPT1 (hypoxanthine phosphoribosyltransferase)
- IMD2 (IMP dehydrogenase IMD2)
- IMD3 (IMP dehydrogenase IMD3)
- IMD4 (IMP dehydrogenase IMD4)
- ISN1 (IMP 5'-nucleotidase)
- MET14 (adenylyl-sulfate kinase)
- MET3 (sulfate adenylyltransferase)
- PDE1 (3',5'-cyclic-nucleotide phosphodiesterase PDE1)
- PDE2 (3',5'-cyclic-nucleotide phosphodiesterase PDE2)
- PGM1 (phosphoglucomutase PGM1)
- PGM2 (phosphoglucomutase PGM2)
- PNP1 (purine-nucleoside phosphorylase)
- PPX1 (exopolyphosphatase)
- PRM15 (phosphoribomutase PRM15)
- PRS1 (ribose phosphate diphosphokinase subunit PRS1)
- PRS2 (ribose phosphate diphosphokinase subunit PRS2)
- PRS3 (ribose phosphate diphosphokinase subunit PRS3)
- PRS4 (ribose phosphate diphosphokinase subunit PRS4)
- PRS5 (ribose phosphate diphosphokinase subunit PRS5)
- PYK2 (pyruvate kinase PYK2)
- RNR1 (ribonucleotide-diphosphate reductase subunit RNR1)
- RNR2 (ribonucleotide-diphosphate reductase subunit RNR2)
- RNR3 (ribonucleotide-diphosphate reductase subunit RNR3)
- RNR4 (ribonucleotide-diphosphate reductase subunit RNR4)
- YND1 (apyrase)
- YNK1 (nucleoside diphosphate kinase)
- YSA1 (ADP-ribose diphosphatase)
